Piccolo NuA4 histone acetyltransferase complex
Homo sapiens, Enrichr library Jensen COMPARTMENTS

Set type: proteins located in a subcellular compartment
Resource: http://compartments.jensenlab.org/

Genes (41):
- GAST (gastrin)
- KAT6A (lysine acetyltransferase 6A)
- SIRT6 (sirtuin 6)
- TADA3 (transcriptional adaptor 3)
- SIRT5 (sirtuin 5)
- H4C5 (H4 clustered histone 5)
- DOT1L (DOT1 like histone lysine methyltransferase)
- H4C2 (H4 clustered histone 2)
- MED31 (mediator complex subunit 31)
- H4C13 (H4 clustered histone 13)
- H4C4 (H4 clustered histone 4)
- CHAF1A (chromatin assembly factor 1 subunit A)
- SIRT2 (sirtuin 2)
- H4C12 (H4 clustered histone 12)
- TAOK1 (TAO kinase 1)
- BDP1 (BDP1 general transcription factor IIIB subunit)
- TBXAS1 (thromboxane A synthase 1)
- H4C16 (H4 histone 16)
- EPC1 (enhancer of polycomb 1)
- SIRT4 (sirtuin 4)
- ISCA2 (iron-sulfur cluster assembly 2)
- H4C1 (H4 clustered histone 1)
- H4C15 (H4 clustered histone 15)
- H4C14 (H4 clustered histone 14)
- TBP (TATA-box binding protein)
- H4C6 (H4 clustered histone 6)
- H4C9 (H4 clustered histone 9)
- SIRT3 (sirtuin 3)
- HDAC8 (histone deacetylase 8)
- MEN1 (menin 1)
- IPO5 (importin 5)
- GLYATL1 (glycine-N-acyltransferase like 1)
- H4C8 (H4 clustered histone 8)
- KAT2A (lysine acetyltransferase 2A)
- SIRT1 (sirtuin 1)
- H4C3 (H4 clustered histone 3)
- H4C11 (H4 clustered histone 11)
- ADCY5 (adenylate cyclase 5)
- SUPT6H (SPT6 homolog, histone chaperone and transcription elongation factor)
- SCT (secretin)
- TBCD (tubulin folding cofactor D)
